Organism: Homo sapiens
Source: Harmonizome dataset DepMap CRISPR Gene Dependency
Set type: cell line
Association: gene-cell line associations by sensitivity of cell line to gene knockdown
Measurement: relative cell proliferation

Genes (1066):
GPHN, SIPA1L1, ADAM20, SYNE2, MAP3K9, ZBTB25, OXER1, PPM1B, SLC10A1, AKAP5, RDH11, SLC8A3, RDH12, RHOJ, ARG2, PLEKHD1, PRPS2, SCAMP3, SLC50A1, ESR2, EXD2, HSPA2, GARIN2, PLEKHH2, PALS1,
PCNX1, SMOC1, TMEM184A, MSH6, LATS1, BTG3, TMEM229B, KHDC3L, KRCC1, FUT8, ZBTB1, PLEK2, AKAP12, DCAF5, GPX2, RGS6, HAAO, ATP6V1E2, SLC3A1, CHURC1, DYNC2LI1, ABCG5, MICALL2, THADA, MUC1,
SLC17A5, STON1, STPG4, DENND6A, MTX1, THNSL2, GBA1, FCGR2A, RIMS1, KCNG3, ZBTB5, RAB15, ZFYVE26, LCE3B, NAXE, PPP1R36, SPINK4, UBXN1, METTL25B, MLLT11, PPP1R21, CNNM4, PPP2R5E, C7orf25, SPTB,
MSH2, SIX3, WIPI2, TMEM79, AP5Z1, MTA3, SPMIP9, MCFD2, TRA2A, TSACC, SLC25A44, GALNT16, RAB25, CTNNA2, SLURP1, YY1AP1, R3HDM2, CGAS, PIAS3, KHDC1, GRHPR, C6orf47, SPTA1, GTPBP2, PPP1R14C,
MINDY1, ABCG8, ENTREP3, NUDT8, COX7A2L, DDX43, SEMA4C, ACTN1, IYD, GIPC1, SYT11, TTC24, NPFF, USP21, MYO6, POLD4, DUSP23, LRP11, ANXA2R, PHF1, SASH1, MCM8, SRSF5, CFAP45, CABP2,
XPO4, IFI35, BGLAP, ESCO1, FABP1, STAC3, DDIT3, THBS3, KCNK12, FCRL3, LRRC56, CABLES2, RUSC1, DGAT1, TTC9, CALM2, EBI3, RXFP4, IFI16, PNPLA2, ITLN2, PCMT1, GCAT, TBX10, DAGLB,
SPRR3, SELENBP1, PHF7, KLC3, GTF2A1L, VAT1, DMPK, RNF138, B4GALNT4, ESYT3, TSSK6, GLMP, IER2, RAET1G, SDHAF4, PLEKHG3, RPH3A, S100A11, NUSAP1, RASSF1, ADAM21, TRAP1, LHB, RAB26, KDELR2,
CHRFAM7A, GCHFR, CD63, HELQ, HTR1B, GPATCH3, LATS2, TMEM134, IL18BP, LRRC59, PLEKHH1, SLC2A11, CFAP126, FOXN2, FLT3LG, CAMKMT, MDK, GTPBP1, DBF4B, HSD17B1, COX16, SUMF2, HNRNPH3, LY6K, SMAP1,
B3GAT2, PPOX, SYNJ2BP, IGSF9, BOLA1, RND2, EML4, NUDT1, ANKRD23, NPR2, RIT1, MRGPRD, TPM3, SLAMF9, ACBD4, TUFT1, GPR152, CREB3L3, HMCES, MYDGF, CLK1, CYP11B1, TMED4, TNFRSF12A, UBE2D4,
KBTBD4, ECM1, OTUD7B, PTGES2, MTHFD1L, LRRC23, SMYD1, SGPP1, GABPB2, PROS1, TMOD4, NR1I3, SLAMF7, CHMP4A, JKAMP, CRACR2B, AQP10, H2BC14, PYCR3, FLAD1, ASF1B, ANXA9, PKDCC, CARNS1, DENND4B,
IL11RA, AKR7A2, SV2A, KRTAP5-9, RTKN, TRIM46, ADAMTS4, GBA2, ORAI3, ZBTB2, C19orf12, MYL9, ZDHHC8, IL6R, CCS, UNC13B, CDK2AP2, CD160, RASGEF1A, NPM3, PDZD11, ADAMTSL4, RAPSN, SLC27A3, SPHK2,
SCRIB, CTRC, CLDN6, COQ10A, LYSMD1, NR4A1, DSC1, DCST1, B4GALT3, ARIH2, DNAJB1, TXK, PITPNM1, PRDX1, WDR38, NTMT1, ARFGAP2, POLL, USF1, FSHR, TCP10L, SQOR, HMGN3, CTSK, FAM178B,
OR2S2, FBXO46, TMPO, NCF1, TMEM276, GLIS2, CST4, H3C12, ADAM15, NHEJ1, FBXL19, H2AC21, DPP9, HDGF, SUGCT, PRKCE, FAM135A, RFX5, PIK3IP1, GSTP1, SHC4, PPIB, LRRC75B, CYP2W1, HP1BP3,
KHDC4, GRINA, GTPBP3, DRC2, TMEM106A, RASL11B, GLS2, MEF2D, TIPE2, OR10P1, ARHGEF17, TMEM177, ARHGEF2, ASB16, DAZAP2, MTURN, AVPI1, FRMPD1, ANO8, ZFP36, BEST4, PPP1R13L, TALDO1, CHD1L, GP1BB,
CATSPERQ, DNAJC22, LYPD2, ANKRD39, SLC52A2, PROSER1, ZFYVE19, MAZ, C1orf54, RAB34, TBX6, MTRFR, SOAT2, PAQR4, OR10T2, EFNA3, PTPN12, RNF7, CRTC2, TCHH, GNPDA2, AARSD1, RMND1, TRIM50, DIPK1B,
PAQR6, VWA3B, PHRF1, TMEM150A, MYCT1, CFAP97D1, GLT8D1, PRRG2, ANKS1A, SPR, CFAP119, ARHGAP12, GFUS, PHIP, RABAC1, PRKAG1, MROH6, PREPL, PIN4, EML2, MTO1, LIX1L, ALS2CL, TSPAN31, FAM171A2,
ULBP3, REV1, ACY1, CBX3, ITPRIPL1, GATD1, SSBP4, CIART, AP3M2, LEO1, RHOT1, MRAP, FBXO10, CBY1, TMEM50B, HMGXB4, C1orf56, DTX2, LCN2, ATP8B2, PSMC3IP, TOMM5, OR5A1, XRRA1, HCFC1R1,
SMIM15, KRTCAP2, NAPRT, CAPRIN2, KREMEN2, JMJD8, ESPN, ANKRD40, ZNF696, UAP1L1, HDGFL2, LORICRIN, IRAK1BP1, PLEKHF1, MAFK, LYPLA1, MAFA, FKBP2, FKBP11, L3MBTL2, RAD54L, SFTPB, CTTN, ANP32E, DHRS13,
HSP90AB1, TXN2, NFE2, PLEKHG1, RUFY2, MORF4L2, DNAAF19, C3AR1, N4BP2L1, PIDD1, CEMP1, IQCE, FOXL2NB, WDR54, GCH1, PPDPF, GNB3, TSSK4, SYNE1, RNF121, LMBR1L, ZMYM2, REEP4, TCHHL1, CSKMT,
ARL9, EIF2AK3, LRRC71, DPPA5, LY6G5B, ERICH5, PIAS4, PPP1R14D, GDPD3, OR2AE1, ALDH3B2, FASTKD2, ZNF213, H2BC18, ANKRD35, TSSK2, SLC35E1, LARP4, ADIG, ORMDL2, UBOX5, ZNF687, RETREG3, MS4A15, TMIGD2,
C12orf57, EPCAM, AQP11, KIF5A, SHISA2, BEND4, CLCNKA, SLC39A9, TNFAIP1, P2RY6, CUL9, ZNF239, CCDC191, PLA2G3, FAM89B, RSRP1, PIGM, CD109, OR7C2, TAF15, KLHDC9, ZNF200, LCE3C, FCRLB, ZNF79,
PDZK1, ATP6V1G2, PBXIP1, SWI5, RAD51B, HJV, TMBIM6, LBHD1, ZKSCAN2, C1QTNF3, ENOPH1, SUMO1, PLEC, RORC, GNG13, KCTD21, TMEM82, PTGDS, BICDL2, OR52N5, LRP5, AMBN, SOCS5, STIP1, BAG1,
DNASE1, ZBTB12, UNC119, BNIPL, CCM2, TMEM179B, OR5AU1, CKAP2, SDF2, FBXL6, NEXMIF, FSCN1, HNRNPAB, TRAF4, NME1, DPCD, PIGH, EPAS1, LTN1, H4C16, UBXN11, VSIG8, PGLYRP4, SPATA31A3, APOF,
FAM131C, ANKLE1, JOSD1, YPEL3, IQGAP3, CORO1B, ZBTB39, NME8, ANXA7, RHPN1, APLP1, ATF7, HSPBAP1, GNG3, TMEM106C, MRM1, F11R, AVIL, CFAP100, ASB6, ODAD1, CLPX, CASTOR1, GON4L, KRTAP13-1,
IP6K2, MTRES1, COX6A2, KCNIP3, IFIT2, TBC1D30, NICN1, CA11, H2BC10, CFAP299, SDHAF1, BCDIN3D, MAP3K12, TLCD1, KIAA0319L, TMEM127, DDI2, TMEM69, ARHGAP30, WDR89, BAZ2A, B3GALT4, H4C13, ATP2C1, RND1,
GPR84, H3C7, KHDC1L, FBXW5, MCCD1, UBXN6, SPCS1, DNASE2, NOMO2, ZDHHC5, EEF1D, TSSK3, SFRP1, ENAM, PRUNE1, FLG, PKP3, CSF2, ZBTB9, MRM3, PSCA, PHLDA2, AMMECR1L, USP25, UBE2F,
ENTPD7, HOMER3, CIRBP, TROAP, PIGS, UBE2L6, LACRT, SMAGP, ETV3L, KCNH5, KCTD9, IL12RB1, S100A6, RRAGD, ITPKA, OGFRL1, ZNF263, HCN1, MIF, ZMYM5, MXD3, ARID5A, INAFM1, TCTN3, ACTR1B,
UPK1A, IFRD2, DNAL4, ANXA8L1, ENSA, IFI30, SACK1E, RAB24, SEMA4A, NAA80, THEM5, SHARPIN, LIG4, SZRD1, CLIC4, GTPBP8, NTRK1, KCNK7, PRR35, STK38, SMARCAD1, ZFYVE27, GYS1, FLYWCH1, AHNAK,
ZFP41, COXFA4L2, ISYNA1, GUCD1, CWH43, PGGHG, TAF9, PYGO2, ACP3, ZNF436, SCRT1, CHCHD10, ZNF408, CIDEA, UBE2Q1, NIPAL1, RDH5, CD1D, QPCTL, OPA3, CCDC177, DEDD, FADD, CHRAC1, RNF114,
MPV17L2, RNF115, TUSC2, USF2, SERTAD1, IMPG1, XPO6, OR5K3, HPSE, NT5DC2, CYB5R4, GIPR, RSPH6A, CD48, IP6K1, CDH9, POLH, TPM2, YIPF3, CCDC17, AASDH, OGA, CACNB3, CDC42SE1, MBD6,
NMU, OSBPL7, NUDT12, METTL23, SLFNL1, CHRDL2, ATAD3B, BAD, APOM, SLC22A9, SERINC4, ZNF3, NNT, DCTPP1, H3C1, GINM1, SNX22, C12orf56, DCAF15, SUGP2, LYPLA2, FAHD2B, ADAMTSL5, ZFP36L2, CHST10,
NDUFS3, SCAND1, PI4K2A, CYP27B1, PLEKHA3, KIFC2, CFAP44, SIX2, SPATS1, ZMYND10, NKIRAS2, CD151, HERPUD2, CPSF7, TOR1B, BBLN, CPLANE1, TEKT4, SOCS4, TGM4, MEX3B, VTI1B, PDZD7, BAG6, ANKRD13B,
SCGB1A1, KMT5B, PTRH2, PLA2G2F, TSTD1, TRIM23, AKT1S1, DEPDC1, FMC1, ZBTB32, SLC25A5, TCIRG1, TMUB2, NAB2, HAPLN2, TTC9C, NKX6-3, RMDN3, SDHAF2, TCEAL3, ACAD9, SMIM29, NUDT22, HYAL3, BCAS4,
RNH1, FAM120C, EID3, PLEKHG6, PIP5K1C, MPP2, HPS6, CNTD1, H2BC17, RECK, MEPE, MYEOV, ZNF683, OTUD3, CALML6, FOXJ2, FSIP2, SPAG4, OMP, DCAF10, HYAL1, TPPP3, NBL1, C2CD4D, SRGN,
FICD, CMSS1, MIGA2, FBXO11, AKR7A3, GPR137, NOA1, NBEA, H3-3B, SLC39A4, F2, C5orf22, CALM3, GPAT2, FBXO42, RBM5, LMNA, PATZ1, AGAP2, ZNF326, ACADVL, SEPTIN5, MACROD1, TMEM38A, RRBP1,
ADAM11, NDUFA3, PPHLN1, CASQ1, GLI4, PTPRCAP, RGS17, EIF4EBP2, CGN, CCDC184, LTB4R2, CDC42BPG, DDN, SSC4D, QTRT2, SCNM1, AGO4, MTFR1, CRHR2, CASKIN1, PSME1, HRAS, VDAC3, GRSF1, TEX264,
BRICD5, ATOSB, ARL14EP, ITGA10, SH3GL1, EFNA4, TCF7, EFNA1, FDX1, CNIH2, SACK1H, SNRPA, C5orf63, PARK7, SLF2, NCBP3, TBC1D22B, MRM2, PLEKHG5, DLL4, GJD3, SHISA5, NRBP2, COQ3, PEAR1,
PRADC1, OXLD1, PEX11B, PMVK, CCDC88B, PLAT, SLC12A6, CNOT12, COX18, MTFR1L, TNFRSF8, GPX8, NBR1, WNT4, NAGLU, PEX39, THTPA, CCDC6, TNS2, GADD45G, HNRNPUL2, CS, TMSB10, FLT3, LRRTM1,
PPP6R3, STOML2, RTN4IP1, PLEKHG2, EPSTI1, IGFBP6, B4GALNT2, C22orf15, SPINDOC, NABP2, MARCHF9, ADM, JMY, FUS, POLQ, CERS1, DARS2, CNOT7, UBE2V2, LOXL3, RPIA, PPIH, BRCA2, HES2, ELMOD3,
PLCXD2, SLC30A9, PIP5KL1, KRTAP8-1, CIMIP2B, RNF169, LTAP1, RPRD2, OR2A25, PEF1, ETFBKMT, HSD11B1L, KLF1, DUSP12, MEX3A, FAM222B, DCPH1, WDR76, MYG1, DCAKD, CLDN5, ELL3, OR10R2, DNPH1, SLC25A22,
NUP188, CORO7, PIEZO1, NME6, SPSB3, HES6, SNURF, TMEM95, LTK, THRSP, SLC25A42, OCLN, ADGRB1, CILP2, TMEM160, NGRN, ARHGAP9, CLK2, IWS1, TSLIG2, CCL19, CCL27, HSPA13, CLDN9, DCAF12,
CD5L, DDX39A, DALRD3, RGS19, CD244, TP53I13, PPIL3, MTMR11, NDUFAF3, SDR39U1, SLC16A12, VSTM2L, ROM1, CCDC138, ZBTB22, URGCP, CAMK2N1, ARHGAP1, OARD1, POLR3GL, RIOX2, VEGFB, CCDC51, KLHL10, MAPK1IP1L,
COX8A, TMEM109, CCDC158, SUSD2, SPMAP2L, NFKBIA, NIPSNAP1, DGKZ, FZR1, ELL2, EOLA1, RMND5A, ACAP3, NUDT13, KCNIP2, TOMM70

Gene set: NCIH23
Lung Adenocarcinoma cell line (Cancer Dependency Map)
Link: https://depmap.org/portal/cell_line/ACH-000900
